Relations of Homo sapiens SLC45A3 in curated interaction databases, through Pathway Commons

SLC45A3 interacts with EIF4B (BioGRID) [PMID 29228324]; FANCE (BioGRID) [PMID 33961781]; TOP3B (BioGRID) [PMID 35748872].